# PMC4131143-18 2014 1558 MOESM3 ESM.xlsx-3e D10HS Vs YAHS -HS down-Unnamed 7 MAP3K14

Organism: Homo sapiens
Source: Enrichr library Rummagene kinases
Set type: gene sets mined from supplementary tables of open-access papers
Resource: https://rummagene.com/

Genes (159):
NAA25, CNDP2, EIF1AX, DNAJA1, SQOR, HDLBP, OAT, AGXT2, NDUFB10, UQCRHL, ALDOA, ACSL1, HACL1, HSD17B8, CTSB, NIT1, CYB5R3, PDXDC1, SMTNL1, ACAT1, ABCF2, CNN1, CPS1, CHCHD3, ALDH9A1,
ECI2, EIF2S3, ABCF3, PRG4, STAB2, DHRS1, DHRS4L2, GRWD1, RPGR, POR, ACACB, NOP58, LNPEP, HRC, NDUFS2, AUH, AGO1, RPIA, ECEL1, TGDS, EIF3F, HEATR1, PABPC1, SGTA, EIF5B,
IDH2, AKR1B1, SLC25A11, POLD3, SCP2, GANAB, EIF4A2, SGPL1, MTHFR, PGC, UQCRH, TXNDC12, DNPEP, MED15, FABP3, ACAA2, SDR16C5, AGPS, PABPC3, DHRS4, FKBP9, SPATS2, CTSA, ZNF277, UQCRQ,
BDH2, PYCR1, NDUFB9, PDXDC2P, COX4I1, HACL2, DDX17, GCN1, SCCPDH, DHRS4L1, ALDH7A1, IDE, IDH3B, SLC25A10, EIF3A, PHGDH, GYS1, GALE, ADK, NDUFA8, NAA15, TTN, DDT, GSTP1, PCCB,
POLR1C, HSP90B1, AHCY, DDTL, IDH3G, MCCC1, GLDC, TIMM8A, NDUFA13, GOLGA4, ACOX1, ALDH3A1, CBS, DTYMK, SLC25A12, IPO5, BYSL, MAT1A, DRG1, NDUFS4, PRSS16, SELENBP1, IGF2BP2, IVD, VWDE,
NOP56, ABCF2-H2BK1, BCKDHA, HPGDS, NUCLEOLIN, ACSF2, HRNR, RRP12, DHTKD1, WDR43, EIF3H, TRAP1, NHERF2, TIMM50, MYBBP1A, AKAP1, HSD17B4, HSP90B2P, DAP, EIF2S3B, CNBP, GLUD1, AMPD2, ACAD8, EIF1AY,
RPL27A, AASS, DDX60, GLUL, HNRNPDL, CYB5A, CTSE, MRPS22, GLUD2

Study: PMC4131143
